GO term: NAD+ synthase (glutamine-hydrolyzing) activity
Species: Caenorhabditis elegans
Database: Gene Ontology annotations
Description: Catalysis of the reaction: deamido-NAD+ + L-glutamine + ATP + H2O = L-glutamate + AMP + diphosphate + NAD+ + H+.
Identifier: GO:0003952
Synonyms: NAD synthase (glutamine-hydrolyzing) activity
Parent terms: is a carbon-nitrogen ligase activity, with glutamine as amido-N-donor
Aspect: molecular function
Evidence codes: IBA biological aspect of ancestor; IEA electronic annotation

Genes annotated directly (1):
- qns-1 (Glutamine-dependent NAD(+) synthetase;NAD/GMP synthase domain-containing protein): enables, IEA; IBA
